absent somatotrophs
Mus musculus, Mouse Genome Informatics, Mammalian Phenotype annotations of single-gene genotypes

absence of an acidophilic cell of the anterior pituitary that produces growth hormone, somatotropin

Identifier: MP:0008330
Synonyms: absent somatotrope; absent somatotropic cell; absent somatrophic cell
Parent terms: is a decreased somatotroph cell number

Genes whose perturbation gives this phenotype (5):
- Gh (growth hormone): Gh<Sma1>/Gh<Sma1> PMID:14726450; Gh<Sma1>/Gh<+> PMID:14726450
- Insm1 (insulinoma-associated 1): Insm1<tm1Cbm>/Insm1<tm1Cbm> PMID:24227653
- Lhx3 (LIM homeobox protein 3): Lhx3<tm1Lmgd>/Lhx3<tm1Lmgd> PMID:8638120
- Pou1f1 (POU domain, class 1, transcription factor 1): Pou1f1<dw>/Pou1f1<dw> PMID:6194978
- Prop1 (paired like homeodomain factor 1): Prop1<df>/Prop1<df> PMID:6194978
